Regulator: TFCP2 (transcription factor CP2)
Species: Homo sapiens
Database: RegNetwork

Targets (15):
- A2M (alpha-2-macroglobulin)
- APBB1 (amyloid beta precursor protein binding family B member 1)
- CASP8 (caspase 8)
- COIL (coilin)
- FGA (fibrinogen alpha chain)
- GSK3B (glycogen synthase kinase 3 beta)
- NFE4 (nuclear factor, erythroid 4)
- PAX6 (paired box 6)
- RNF2 (ring finger protein 2)
- SPP1 (secreted phosphoprotein 1)
- SRY (sex determining region Y)
- TF (transferrin)
- TFCP2 (transcription factor CP2)
- TYMS (thymidylate synthetase)
- WT1 (WT1 transcription factor)
